# childhood medulloblastoma

Organism: Saccharomyces cerevisiae S288C
Source: Alliance of Genome Resources disease annotations
Evidence codes: IMP mutant phenotype; ISS sequence or structural similarity

Associated genes (1):
- DED1 (DEAD-box ATP-dependent RNA helicase DED1): implicated, IMP PMID:33460649; ISS based on DDX3X (Hsa) PMID:33460649

Identifier: DOID:3869
Synonyms: childhood medulloblastomas; pediatric medulloblastoma
Parent terms: is a medulloblastoma
